Set: EPHA8
Species: Homo sapiens
Database: Harmonizome dataset Kinase Library Tyrosine Kinome Atlas
Description: EPH receptor A8. This gene encodes a member of the ephrin receptor subfamily of the protein-tyrosine kinase family. EPH and EPH-related receptors have been implicated in mediating developmental events, particularly in the nervous system. Receptors in the EPH subfamily typically have a single kinase domain and an extracellular region containing a Cys-rich domain and 2 fibronectin type III repeats. The ephrin receptors are divided into 2 groups based on the similarity of their extracellular domain sequences and their affinities for binding ephrin-A and ephrin-B ligands. The protein encoded by this gene functions as a receptor for ephrin A2, A3 and A5 and plays a role in short-range contact-mediated axonal guidance during development of the mammalian nervous system. [provided by RefSeq, Jul 2008] (NCBI Entrez Gene Database, 2046)
Set type: kinase
Association: substrate-kinase associations from high-thorughput and low-thoroughput phosphoproteomics data
Measurement: protein expression by mass spectrometry

Genes (100):
- THEMIS2 (thymocyte selection associated family member 2)
- LSM14B (LSM family member 14B)
- PTPRB (protein tyrosine phosphatase receptor type B)
- IPO8 (importin 8)
- ARHGEF40 (Rho guanine nucleotide exchange factor 40)
- PRRC2B (proline rich coiled-coil 2B)
- ZNF598 (zinc finger protein 598, E3 ubiquitin ligase)
- HBS1L (HBS1 like translational GTPase)
- CNOT9 (CCR4-NOT transcription complex subunit 9)
- FHIT (fragile histidine triad diadenosine triphosphatase)
- CFAP97 (cilia and flagella associated protein 97)
- TWF1 (twinfilin actin binding protein 1)
- CKAP4 (cytoskeleton associated protein 4)
- SLC12A5 (solute carrier family 12 member 5)
- GUCY1B1 (guanylate cyclase 1 soluble subunit beta 1)
- IKZF3 (IKAROS family zinc finger 3)
- DYNC1LI1 (dynein cytoplasmic 1 light intermediate chain 1)
- COPB2 (coat protein complex I subunit beta 2)
- PRRG1 (proline rich and Gla domain 1)
- MCC (MCC regulator of Wnt signaling pathway)
- GTF2E1 (general transcription factor IIE subunit 1)
- MAGED2 (MAGE family member D2)
- ARAP3 (ArfGAP with RhoGAP domain, ankyrin repeat and PH domain 3)
- FHOD1 (formin homology 2 domain containing 1)
- RABL6 (RAB, member RAS oncogene family like 6)
- CENPE (centromere protein E)
- LRBA (LPS responsive beige-like anchor protein)
- DAPP1 (dual adaptor of phosphotyrosine and 3-phosphoinositides 1)
- PTPRH (protein tyrosine phosphatase receptor type H)
- ARHGEF16 (Rho guanine nucleotide exchange factor 16)
- CAPN2 (calpain 2)
- FYB2 (FYN binding protein 2)
- RNF2 (ring finger protein 2)
- KCTD12 (potassium channel tetramerization domain containing 12)
- CD300LB (CD300 molecule like family member b)
- UQCR10 (ubiquinol-cytochrome c reductase, complex III subunit X)
- DPF2 (double PHD fingers 2)
- ZSCAN25 (zinc finger and SCAN domain containing 25)
- RABGAP1L (RAB GTPase activating protein 1 like)
- CD244 (CD244 molecule)
- MCEMP1 (mast cell expressed membrane protein 1)
- LCP2 (lymphocyte cytosolic protein 2)
- SHTN1 (shootin 1)
- PSMC3 (proteasome 26S subunit, ATPase 3)
- EPB41L5 (erythrocyte membrane protein band 4.1 like 5)
- DYNC1LI2 (dynein cytoplasmic 1 light intermediate chain 2)
- SH2D1B (SH2 domain containing 1B)
- LOC102725035 (leukocyte immunoglobulin-like receptor subfamily B member 3)
- ACOX1 (acyl-CoA oxidase 1)
- UMPS (uridine monophosphate synthetase)
- TWF2 (twinfilin actin binding protein 2)
- F5 (coagulation factor V)
- LAX1 (lymphocyte transmembrane adaptor 1)
- TRAF3IP2 (TRAF3 interacting protein 2)
- LILRB1 (leukocyte immunoglobulin like receptor B1)
- YEATS2 (YEATS domain containing 2)
- PDZK1IP1 (PDZK1 interacting protein 1)
- LY6G6F (lymphocyte antigen 6 family member G6F)
- NYAP2 (neuronal tyrosine-phosphorylated phosphoinositide-3-kinase adaptor 2)
- ARRDC3 (arrestin domain containing 3)
- GAPT (GRB2 binding adaptor protein, transmembrane)
- ARHGAP35 (Rho GTPase activating protein 35)
- FGD6 (FYVE, RhoGEF and PH domain containing 6)
- CALML5 (calmodulin like 5)
- IFITM2 (interferon induced transmembrane protein 2)
- ARHGAP5 (Rho GTPase activating protein 5)
- CEACAM3 (CEA cell adhesion molecule 3)
- CMPK1 (cytidine/uridine monophosphate kinase 1)
- GREB1 (growth regulating estrogen receptor binding 1)
- SPTLC2 (serine palmitoyltransferase long chain base subunit 2)
- ARHGEF15 (Rho guanine nucleotide exchange factor 15)
- NAALADL2 (N-acetylated alpha-linked acidic dipeptidase like 2)
- RPS10-NUDT3 (RPS10-NUDT3 readthrough)
- RPS10 (ribosomal protein S10)
- PPBP (pro-platelet basic protein)
- TRPV2 (transient receptor potential cation channel subfamily V member 2)
- CHAF1B (chromatin assembly factor 1 subunit B)
- SIPA1L1 (signal induced proliferation associated 1 like 1)
- MLEC (malectin)
- ABCC2 (ATP binding cassette subfamily C member 2)
- KRT9 (keratin 9)
- ARHGAP30 (Rho GTPase activating protein 30)
- CYP19A1 (cytochrome P450 family 19 subfamily A member 1)
- UBE2E1 (ubiquitin conjugating enzyme E2 E1)
- UBE2E3 (ubiquitin conjugating enzyme E2 E3)
- UBE2E2 (ubiquitin conjugating enzyme E2 E2)
- STING1 (stimulator of interferon response cGAMP interactor 1)
- VPS28 (VPS28 subunit of ESCRT-I)
- TEX2 (testis expressed 2)
- ALOX5 (arachidonate 5-lipoxygenase)
- TRIP11 (thyroid hormone receptor interactor 11)
- DOK3 (docking protein 3)
- GCSAML (germinal center associated signaling and motility like)
- SF3A3 (splicing factor 3a subunit 3)
- MS4A2 (membrane spanning 4-domains A2)
- KLC3 (kinesin light chain 3)
- CHD2 (chromodomain helicase DNA binding protein 2)
- PARD6B (par-6 family cell polarity regulator beta)
- SRCIN1 (SRC kinase signaling inhibitor 1)
- BLNK (B cell linker)
